Organism: Homo sapiens
Source: ChEA3 tissue library, colon
Content: genes co-expressed with the factor in samples of this tissue

Co-expressed genes (300):
CDC42EP3, CEP170, ZNF175, NR3C1, CCDC88A, KATNAL1, HYCC1, NAV1, ZFP28, NAV3, GIT2, RFX7, ASAP1, FIGN, ZNF772, TANC2, AR, DNAAF9, EPG5, WWC2, TSPYL5, FGF2, AK5, FRMD6, FGF5,
WNK1, RBPJ, DENND5A, SRGAP2C, PLEKHM3, KLF7, VCAN, OGFRL1, ZNF532, ZFHX4, GATAD2B, JAZF1, MAP1B, CDK14, PRKD1, MAP1A, PCDHGC5, ATP10D, MN1, EPM2AIP1, ATP10A, CCDC80, PYGO1, DGKI, MRAS,
BACE1, RAB3B, ATXN2, SLC35B4, ZNF354C, NUP214, TMOD2, GRIA3, RBMS1, ZNF350, AKT3, RASSF8, HIVEP1, EHD3, MYO5A, LIX1L, RIMKLB, HACD4, CAMK4, CALHM5, UCHL1, NTM, CNOT4, FBN1, NREP,
AFF3, CDH2, RP11-382A20.3, EID1, WASF3, NEXN, MTMR9, LRP12, CC2D2A, TMEM47, PDE1C, ITGA4, AC006116.27, CBL, DOCK10, DSE, VEGFC, EDA2R, GLI2, DLC1, STX2, FHOD3, HIVEP2, VGLL3, KMT2A,
CFL2, SPOCK1, TLE4, LRRN3, TEAD1, LOX, KRABD4, PBX3, ZNF569, ALPK2, PTPN14, KAT6B, TPM1, ATXN7, KLF12, FHIP2A, ITGA11, RP11-309L24.6, RNF38, EMSY, CLIP4, POLK, WDR7, DOK5, INHBA,
ITGB1P1, BCAT1, INKA2, ATF7IP, SCN9A, MYEF2, ZDBF2, DOCK11, ZNF300, NEK7, INSYN2B, MTCL2, SUPT20H, GREM1, BNC1, PCDHGA2, ERC1, AIDA, SLC12A6, ZKSCAN8, MBNL1, KIRREL1, ZNF614, PPP3CC, RECK,
PCDHGB4, CLASP1, DAB2, NCOA3, ITGBL1, PKD2, SPART, ZNF804A, CLMP, ATP6V1G2, FAM180A, FERMT2, ZNF671, MTRNR2L6, SYNJ1, CHST10, MTRNR2L8, SLC8A1, CLIP3, RP11-57K17.1, SPRY3, MACF1, ALDH1L2, ATP2B4, RNF217,
CPED1, KIAA1549L, GID4, FN1, WDFY3, ATF7, MSN, COL8A1, NAP1L3, SNX18, FAM13B, BMPER, EPHA5, FBXO30, GDF6, RP11-272L13.4, UACA, PCDHGA12, RP11-170N16.2, DCLK2, MYCBP2, DSEL, RP11-136F16.2, PPP1R3C, GNB4,
ADAM12, HEG1, PALM2AKAP2, ANGPT1, TENM4, ACTC1, CCDC85A, ZMAT3, NLGN1, PRDM2, YLPM1, RIMS1, DDR2, ZC3H7A, RGS7, CMKLR2, TBC1D5, RP11-686D22.3, RUNX1T1, CCSER2, ZNF609, MBNL2, CCDC50, AGGF1P3, FAP,
ZNF404, PEAK1, HELZ, FRMPD4, ZNF582, KCNK2, RBMS2, PACS1, ZNF256, ZNF677, ZNF548, INPP5F, GLIPR1, GALNT13, NID2, BOD1L1, QKI, ZNF605, NHSL2, SETD2, SPDYE21, POPDC1, SUSD5, PRKD3, FOXN3,
EP300, HMCN1, ZFPM2, MEF2A, TET1, CPLANE1, CLIP1, FGF14, MAP4K5, SEPTIN11, UVRAG, SCN8A, PCDHGA7, ARHGEF6, HHIPL1, FBN2, ZSCAN12, SLC36A4, PRKCA, KCTD16, ARSB, ZNF518B, APC, MAML2, LRRC8C,
FAM204CP, GLYATL1P2, ABI2, NOTCH2, PCDHGB9P, CPPED1, MAP4K4, ANKRD50, ZNF571, ZFHX2, PAK2, SLC16A7, MPDZ, DPYD, GRK3, ZNF25, LIN7A, RAB11FIP2, WDR26, RFLNB, ZNF93, ZNF649, LAMC1, DISC1, RP11-281O15.7

Transcription factor: ZNF134 (zinc finger protein 134)
